Organism: Homo sapiens
Source: Rat Genome Database disease ontology annotations
Evidence codes: EXP inferred from experiment; IAGP association of genotype and phenotype; IGI genetic interaction; ISO sequence orthology; ISS sequence or structural similarity

Genes annotated directly (4):
- RPGRIP1L (RPGRIP1 like): severity, IAGP PMID:22183348
- RPGR: EXP from CTD; IAGP from ClinVar; IAGP from OMIM; 34 more
- IQCB1 (IQ motif containing B1): severity, IGI PMID:21857984; IGI PMID:22183348
- RP2 (RP2 activator of ARL3 GTPase): IAGP from ClinVar

Disease: retinitis pigmentosa 3
A retinitis pigmentosa that has material basis in mutation in the RPGR gene on chromosome Xp11.
Identifier: DOID:0110414
Synonyms: choroidoretinal degeneration with retinal reflex in heterozygous women; Progressive retinal atrophy, X-linked, type 1; Progressive retinal atrophy, X-linked, type 2; retinitis pigmentosa 15; RP15; RP3
Parent terms: is a X-linked monogenic disease; is a retinitis pigmentosa
